# sma-4 (Dwarfin sma-4;MH2 domain-containing protein) (part 1 of 3)

Organism: Caenorhabditis elegans
Source: TF2DNA, genes with a predicted binding site upstream

Predicted targets (8634):
21ur-11407, 21ur-11429, 21ur-11728, 21ur-12634, 21ur-15364, 21ur-15405, 21ur-15540, 21ur-181, 2RSSE.2, 6R55.2, aagr-2, aaim-1, aak-2, aakb-2, aakg-2, aakg-4, aakg-5, aass-1, aat-4, aat-5, aat-6, aat-9, abce-1, abch-1, abcx-1,
abf-2, abhd-12, abhd-5.1, abi-1, abt-2, abt-4, abtm-1, abts-2, abts-3, abu-11, abu-12, abu-15, abu-2, abu-3, abu-5, abu-7, abu-8, AC3.12, AC3.5, AC8.10, AC8.12, AC8.3, AC8.7, acaa-2, acbp-6,
acbp-7, acbp-8, acc-2, acd-2, acd-3, acdh-13, acdh-5, acdh-6, acdh-7, ace-3, ace-4, acer-1, acl-1, acl-12, acl-2, acl-6, acl-9, acly-1, aco-2, acox-1.4, acox-1.5, acox-1.6, acp-1, acp-6, acp-7,
acr-10, acr-14, acr-16, acr-17, acr-18, acr-2, acr-20, acr-23, acr-24, acr-25, acr-3, acr-9, acs-12, acs-13, acs-14, acs-15, acs-16, acs-17, acs-18, acs-22, acs-23, acs-24, acs-4, acs-6, acsd-1,
actl-1, acy-1, acy-3, adah-1, adal-1, adbp-1, adbp-2, add-2, adk-1, adm-2, adpr-1, adt-2, adt-3, aex-3, aexr-1, aexr-2, affl-1, agns-1, ags-3, agt-1, agxt-1, AH10.2, AH10.3, AH6.3, AH9.1,
AH9.3, AH9.4, AH9.6, aha-1, ahr-1, aip-1, akap-1, alg-1, alg-2, alg-3, alg-4, algn-12, algn-2, algn-3, algn-7, algn-9, alh-1, alh-10, alh-12, alh-13, alh-2, alh-4, alh-5, alh-6, alh-9,
alkb-1, alr-1, alx-1, aly-1, amn-1, ampd-1, amph-1, amt-1, amt-2, anc-1, angl-1, ani-3, anoh-2, anr-11, ant-1.2, ant-1.4, apa-2, apb-1, apc-11, apc-17, apc-2, ape-1, aph-1, apl-1, appg-1,
aps-1, aptf-1, aptf-2, aqp-1, aqp-11, aqp-12, aqp-3, aqp-5, aqp-8, aqp-9, arf-5, arf-6, arg-1, ari-2, arl-1, arl-6, arle-14, arrd-1, arrd-11, arrd-16, arrd-2, arrd-21, arrd-22, arrd-23, arrd-24,
arrd-27, arrd-28, arrd-3, arrd-4, arrd-6, arrd-7, arrd-8, art-1, arv-1, arx-2, arx-3, arx-7, asb-1, asb-2, ash-2, asic-1, asic-2, asm-1, asm-3, asns-1, asns-2, asp-1, asp-15, asp-16, asp-17,
asp-18, asp-2, asp-3, asp-5, atat-2, atf-2, atf-8, atfs-1, atg-10, atg-16.2, atgp-1, athp-1, athp-2, atic-1, atl-1, atln-2, atp-2, atp-4, attf-4, atz-1, ave-1, avr-14, avr-15, B0001.2, B0001.5,
B0001.8, B0024.4, B0034.1, B0034.4, B0034.5, B0035.13, B0041.1, B0041.8, B0205.1, B0205.12, B0205.14, B0205.4, B0205.8, B0207.2, B0207.6, B0207.7, B0207.9, B0212.3, B0218.5, B0222.1, B0228.7, B0238.13, B0238.15, B0238.9, B0244.15,
B0244.7, B0244.9, B0250.18, B0250.7, B0250.8, B0252.5, B0261.5, B0261.6, B0261.9, B0273.115, B0280.11, B0280.2, B0281.1, B0281.3, B0281.5, B0284.3, B0285.6, B0286.1, B0294.1, B0302.4, B0302.5, B0303.7, B0310.1, B0334.13, B0336.12,
B0365.9, B0379.1, B0379.6, B0379.7, B0391.3, B0403.3, B0403.6, B0416.4, B0432.10, B0432.6, B0432.9, B0454.5, B0454.6, B0457.2, B0457.6, B0462.5, B0464.6, B0464.9, B0478.3, B0491.6, B0495.7, B0495.9, B0496.1, B0507.1, B0507.2,
B0507.3, B0507.4, B0507.7, B0507.9, B0511.12, B0511.6, B0513.4, B0524.2, B0524.4, B0545.4, B0546.5, B0554.2, B0554.3, B0554.5, B0563.5, B0563.6, B0563.7, B0563.8, baf-1, bah-1, bar-1, bas-1, bath-1, bath-13, bath-19,
bath-2, bath-21, bath-27, bath-3, bath-36, bath-37, bath-4, bath-40, bath-41, baz-2, bbln-1, bca-1, bca-2, bcas-2, bcl-11, bcl-7, bcmo-1, bcmo-2, BE10.3, BE10.4, best-11, best-19, best-21, best-24, best-25,
best-3, best-8, best-9, bet-1, bgal-1, bgnt-1.4, bgnt-1.6, bgnt-1.8, bicd-1, bkip-1, bli-1, bli-3, blos-1, blos-7, blos-8, bltp-2, bltp-3B, bmy-1, bpnt-1, bra-2, brd-1, bre-1, bre-4, bre-5, bro-1,
btb-11, btb-17, btb-21, btb-6, btb-8, btb-9, btbd-10, bud-13, bus-1, bus-10, bus-17, bus-22, bus-24, bus-28, bus-5, bus-8, byn-1, C01A2.1, C01A2.2, C01B10.11, C01B10.7, C01B4.8, C01B7.3, C01B7.7, C01C4.2,
C01F1.6, C01G10.1, C01G10.10, C01G10.14, C01G10.15, C01G10.17, C01G10.18, C01G10.4, C01G10.6, C01G10.9, C01G12.13, C01G12.16, C01G12.7, C01G12.9, C01G5.3, C01G5.5, C01G6.3, C01G6.4, C01G6.9, C01H6.4, C01H6.8, C02B10.3, C02B4.3, C02B8.6, C02E7.10,
C02E7.6, C02F12.5, C02F5.13, C02F5.5, C02H6.3, C03B1.2, C03B1.5, C03B1.7, C03B1.9, C03C10.7, C03C10.9, C03C11.1, C03G5.14, C03H5.5, C04B4.1, C04C3.14, C04C3.4, C04C3.7, C04C3.9, C04E12.10, C04E12.4, C04E12.5, C04E12.6, C04E6.5, C04E6.7,
C04E6.8, C04E7.4, C04E7.5, C04F12.12, C04F12.7, C04F5.2, C04F5.9, C04F6.7, C04G6.4, C04H5.1, C05A2.4, C05B5.12, C05B5.4, C05C10.2, C05C10.3, C05C10.8, C05C8.5, C05C9.2, C05C9.3, C05D11.5, C05D12.3, C05D12.7, C05D2.8, C05D9.3, C05D9.9,
C05E11.6, C05E4.12, C06A1.3, C06A12.8, C06A6.4, C06A8.6, C06B3.1, C06B3.6, C06B3.7, C06B8.11, C06B8.3, C06B8.7, C06C3.10, C06C3.12, C06C3.7, C06C3.9, C06C6.1, C06E1.11, C06E2.5, C06E2.9, C06E4.2, C06E4.3, C06E4.4, C06E4.6, C06E7.2,
C06E7.88, C06G1.5, C06G4.6, C06H2.7, C06H5.11, C06H5.12, C06H5.13, C07A12.18, C07A4.2, C07A9.10, C07A9.13, C07A9.5, C07B5.2, C07B5.8, C07C7.1, C07E3.8, C07E3.9, C07F11.2, C07G3.8, C07H4.1, C08A9.10, C08B11.9, C08B6.2, C08D8.1, C08E3.15,
C08E8.10, C08E8.2, C08E8.5, C08E8.6, C08E8.9, C08F1.10, C08F1.6, C08F11.10, C08F11.17, C08F8.3, C08F8.9, C08G5.3, C08G5.6, C08G9.1, C08H9.16, C08H9.18, C09B7.2, C09B8.4, C09B9.85, C09D4.2, C09D4.4, C09E7.5, C09E7.6, C09E7.9, C09E8.1,
C09E8.4, C09E9.1, C09F12.3, C09F5.1, C09F5.3, C09F9.1, C09G1.3, C09G1.4, C09G5.7, C09G9.1, C09G9.3, C09G9.5, C09H5.1, C09H5.7, C10A4.10, C10A4.3, C10A4.6, C10B5.1, C10B5.3, C10C5.3, C10C5.4, C10C5.5, C10C6.13, C10E2.1, C10E2.2,
C10E2.4, C10E2.5, C10F3.7, C10G11.6, C10G11.8, C10G8.2, C10G8.3, C10G8.4, C10G8.8, C11G10.1, C11G6.2, C11H1.7, C11H1.8, C12D5.10, C12D5.4, C12D5.9, C13A10.1, C13A2.10, C13A2.2, C13A2.4, C13A2.9, C13B9.2, C13C4.8, C13E3.1, C13F10.5,
C13F10.6, C13F10.7, C14A11.5, C14A11.9, C14A4.13, C14A4.6, C14A4.7, C14A6.12, C14A6.7, C14B4.2, C14B9.3, C14C10.2, C14C11.1, C14C11.2, C14C6.12, C14C6.3, C14C6.7, C14E2.4, C14E2.7, C14H10.3, C15A11.4, C15A11.7, C15B12.1, C15C6.1, C15C7.4,
C15C8.4, C15C8.6, C15C8.7, C15F1.2, C15F1.5, C15F1.8, C15H11.10, C15H11.13, C15H9.2, C15H9.5, C16A11.2, C16A11.3, C16A11.4, C16A11.5, C16A3.2, C16A3.5, C16C10.1, C16C10.13, C16C10.4, C16C10.8, C16C10.9, C16C4.1, C16C4.17, C16C8.11, C16C8.12,
C16C8.14, C16C8.16, C16C8.17, C16C8.18, C16C8.21, C16C8.5, C16C8.7, C16C8.9, C16D6.1, C16D9.4, C16D9.6, C16D9.9, C16E9.1, C16H3.3, C17A2.3, C17B7.10, C17B7.3, C17B7.4, C17B7.5, C17B7.9, C17C3.5, C17D12.3, C17D12.9, C17E4.1, C17E4.10,
C17E4.2, C17E4.20, C17E7.12, C17E7.4, C17E7.9, C17F3.1, C17F4.12, C17F4.8, C17G1.2, C17G1.5, C17G10.3, C17G10.6, C17H1.2, C17H11.2, C17H11.4, C17H11.5, C17H11.6, C17H12.11, C17H12.6, C18A3.10, C18A3.11, C18A3.7, C18B10.6, C18B2.3, C18B2.4,
C18B2.5, C18C4.5, C18D1.2, C18D11.6, C18D11.9, C18D4.3, C18D4.8, C18E3.3, C18E9.8, C18G1.8, C18H2.4, C18H2.5, C18H7.10, C18H7.11, C18H7.5, C18H7.6, C18H7.7, C18H9.1, C18H9.5, C23G10.7, C23H3.2, C23H3.5, C23H3.9, C23H4.6, C23H5.15,
C23H5.8, C24A11.1, C24A11.2, C24A11.5, C24A3.1, C24A3.4, C24B9.3, C24D10.9, C24G6.8, C24H11.1, C24H11.2, C24H11.5, C24H12.10, C24H12.12, C24H12.2, C24H12.4, C24H12.6, C24H12.8, C25A1.1, C25A1.15, C25A11.1, C25A6.1, C25A8.5, C25E10.11, C25E10.12,
C25E10.13, C25E10.16, C25E10.5, C25F6.6, C25F9.11, C25F9.12, C25F9.14, C25F9.8, C25G4.2, C25G4.3, C25G4.7, C25G4.8, C25G6.3, C25H3.14, C25H3.15, C25H3.3, C25H3.7, C26B2.5, C26B2.8, C26B9.1, C26B9.2, C26B9.3, C26B9.7, C26C6.10, C26C6.4,
C26D10.6, C26E1.2, C26E6.12, C26F1.1, C26G2.2, C27A12.4, C27A2.12, C27A2.7, C27A7.8, C27B7.6, C27C12.1, C27C12.4, C27C7.5, C27D6.1, C27D8.1, C27D8.3, C27D8.4, C27D9.1, C27F2.10, C27F2.4, C27F2.7, C27H5.2, C27H6.9, C28A5.1, C28A5.2,
C28A5.6, C28C12.1, C28C12.11, C28D4.4, C28D4.5, C28D4.8, C28G1.10, C28G1.2, C28H8.3, C28H8.8, C29A12.1, C29A12.22, C29A12.6, C29E4.12, C29E4.13, C29E4.14, C29E4.15, C29F3.3, C29F3.7, C29F5.1, C29F5.8, C29F7.1, C29F7.2, C29F9.12, C29F9.5,
C29F9.6, C29G2.1, C29H12.2, C30A5.16, C30E1.3, C30E1.4, C30E1.6, C30E1.8, C30F12.3, C30F12.5, C30F2.2, C30G12.1, C30G12.3, C30G12.4, C30G4.5, C30G4.7, C30G7.3, C30G7.5, C30H6.5, C30H6.8, C31B8.1, C31B8.16, C31B8.2, C31C9.6, C31E10.5,
C31G12.1, C31G12.4, C31H1.7, C31H2.4, C31H5.7, C32B5.13, C32B5.7, C32D5.10, C32D5.12, C32D5.4, C32D5.7, C32E12.1, C32E8.12, C32E8.9, C32F10.4, C32H11.11, C32H11.4, C33A12.19, C33A12.3, C33A12.4, C33B4.4, C33C12.1, C33C12.10, C33C12.4, C33D9.10,
C33E10.1, C33E10.5, C33F10.1, C33F10.11, C33G3.4, C33G3.5, C33G8.13, C34B2.4, C34B4.5, C34C12.1, C34C12.2, C34C6.2, C34D4.10, C34E10.10, C34E11.4, C34E11.7, C34F6.10, C34F6.11, C34H4.2, C35A11.2, C35A11.3, C35A5.6, C35B1.2, C35B1.5, C35B1.8,
C35B1.9, C35B8.3, C35C5.9, C35D10.10, C35D10.5, C35D10.7, C35D6.3, C35D6.4, C35E7.11, C35E7.3, C35E7.5, C35E7.9, C36B1.11, C36B1.6, C36B7.1, C36B7.3, C36B7.5, C36B7.8, C36C5.14, C36C5.15, C36C9.5, C36E6.2, C37A2.8, C37A5.3, C37A5.6,
C37A5.7, C37C3.10, C37C3.12, C37H5.13, C37H5.14, C38C10.3, C38C3.3, C38C3.4, C38C3.6, C38C3.8, C38C6.3, C38C6.5, C38D9.13, C38D9.2, C38H2.3, C39B10.4, C39B10.5, C39B5.10, C39B5.14, C39B5.6, C39D10.11, C39D10.5, C39D10.9, C39E9.12, C39E9.7,
C39E9.8, C39F7.5, C40A11.2, C40A11.3, C40A11.6, C40C9.3, C40C9.4, C40H1.8, C40H5.7, C41C4.9, C41D11.4, C41D11.9, C41G11.1, C41G6.12, C41G6.13, C41G7.15, C41G7.8, C41H7.1, C41H7.9, C42C1.12, C42C1.3, C42C1.6, C42C1.8, C42C1.9, C42D4.18,
C42D8.1, C42D8.9, C43C3.4, C43D7.4, C43D7.7, C43D7.8, C43E11.5, C43E11.9, C43F9.5, C43H6.4, C44B11.6, C44B12.3, C44B12.6, C44B9.2, C44B9.3, C44C10.11, C44C10.12, C44C10.15, C44C10.6, C44C11.6, C44E12.1, C44H4.8, C45B11.6, C45B11.8, C45B11.9,
C45B2.6, C45B2.8, C45G3.4, C45G9.10, C45G9.11, C45G9.12, C45G9.2, C45G9.9, C46C11.3, C46C2.2, C46C2.3, C46C2.5, C46C2.6, C46F2.1, C46F4.3, C46H11.1, C46H11.10, C46H3.2, C47A10.12, C47A10.16, C47A4.1, C47B2.2, C47D12.2, C47E12.10, C47E12.11,
C47E12.12, C47E8.11, C47F8.3, C47G2.4, C47G2.8, C48B4.6, C48B4.8, C48B4.9, C48B6.9, C48E7.6, C49A9.1, C49A9.10, C49A9.4, C49A9.6, C49A9.9, C49C3.15, C49C3.9, C49C8.2, C49C8.3, C49D10.7, C49F8.1, C49H3.16, C49H3.4, C50B6.3, C50B8.4,
C50B8.6, C50C3.5, C50D2.1, C50D2.2, C50D2.7, C50E10.1, C50E10.2, C50E3.15, C50E3.2, C50E3.9, C50F2.2, C50F4.10, C50F4.12, C50F4.6, C50F4.8, C50H11.17, C50H2.4, C50H2.5, C51E3.9, C52A11.5, C52B9.8, C52D10.1, C52D10.3, C52E2.2, C52E2.3,
C52E2.4, C52E2.5, C52E4.12, C53B4.2, C53B4.3, C53B7.3, C53B7.6, C53C11.5, C53C7.3, C53D5.1, C53D5.3, C53D6.10, C53D6.11, C53H9.3, C54C6.11, C54C6.4, C54C8.4, C54D1.7, C54D10.3, C54D10.4, C54D10.5, C54D10.9, C54E10.3, C54E10.7, C54E4.1,
C54E4.4, C54F6.17, C54G4.4, C54G4.9, C54G6.3, C55A1.1, C55A1.11, C55A6.10, C55A6.4, C55A6.7, C55B6.1, C55B7.10, C55B7.11, C55C2.4, C55C3.2, C55C3.3, C55C3.6, C55C3.7, C55C3.8, C55H1.1, C56C10.11, C56E6.7, C56E6.9, cab-1, cacn-1,
cah-1, cah-4, cah-5, cal-1, cal-2, cal-3, calm-1, calu-1, cam-1, camt-1, cand-1, cap-1, capa-1, capg-2, cas-2, casy-1, cat-1, cat-4, catp-4, catp-5, catp-8, cav-2, cblc-1, cbp-1, cbp-2,
CC8.1, cca-1, ccch-1, ccch-2, ccch-3, ccch-5, cccp-1, ccct-1, ccdc-149, ccdc-47, cchl-1, ccm-2, cct-1, cct-2, cct-3, cct-4, cct-5, cct-7, cct-8, ccz-1, CD4.1, CD4.11, cdc-14, cdc-25.1, cdc-25.3,
cdc-26, cdc-37, cdc-48.2, cdf-2, cdh-4, cdh-7, cdk-11.1, cdk-4, cdl-1, cdr-2, cdr-6, cdt-1, cdt-2, CE7X_3.2, cebp-1, cebp-2, cec-2, cec-3, cec-7, cec-8, ced-1, ced-10, ced-11, ced-13, ced-2,
ced-3, ced-5, ced-8, ced-9, ceeh-1, ceeh-2, ceh-1, ceh-2, ceh-20, ceh-23, ceh-28, ceh-31, ceh-36, ceh-38, ceh-40, ceh-41, ceh-43, ceh-44, ceh-57, ceh-58, ceh-6, ceh-60, ceh-63, ceh-74, ceh-75,
ceh-79, ceh-8, ceh-81, ceh-82, ceh-83, ceh-86, ceh-88, ceh-9, ceh-99, cel-1, cep-1, cepr-104.3, cert-1, ces-1, cest-12, cest-13, cest-19, cest-2.1, cest-2.2, cest-2.3, cest-24, cest-25, cest-28, cest-29, cest-3,
cest-31, cest-32, cest-34, cest-35.1, cest-35.2, cest-4, cex-1, cfap-36, cfh-1, cfim-1, cfp-1, cgh-1, cgp-1, cgr-1, cgt-1, cgt-3, chca-1, chch-3, chd-1, chdh-1, chdp-1, che-10, che-13, che-2, che-3,
che-7, chil-11, chil-12, chil-19, chil-2, chil-23, chil-27, chil-7, chil-9, chk-1, chmp-7, chpf-1, chs-1, cht-1, cht-3, chtl-1, cid-1, cids-1, cids-2, cin-4, cisd-3.1, cit-1.1, cka-1, ckb-1, ckb-2,
ckb-4, ckc-1, ckr-1, ckr-2, cks-1, cku-70, cku-80, cky-1, clc-1, clc-10, clc-12, clc-13, clc-18, clc-19, clc-24, clc-25, clc-28, clc-31, clc-32, clc-6, clc-9, cld-1, cle-1, clec-1, clec-10,
clec-100, clec-101, clec-102, clec-103, clec-104, clec-105, clec-109, clec-111, clec-114, clec-115, clec-116, clec-118, clec-121, clec-126, clec-127, clec-128, clec-129, clec-131, clec-132, clec-138, clec-142, clec-143, clec-144, clec-145, clec-148,
clec-150, clec-151, clec-153, clec-158, clec-159, clec-162, clec-170, clec-172, clec-180, clec-181, clec-183, clec-189, clec-19, clec-190, clec-194, clec-195, clec-199, clec-20, clec-202, clec-208, clec-209, clec-210, clec-214, clec-218, clec-22,
clec-221, clec-223, clec-230, clec-238, clec-239, clec-24, clec-241, clec-243, clec-244, clec-246, clec-248, clec-249, clec-25, clec-250, clec-251, clec-252, clec-254, clec-256, clec-257, clec-259, clec-261, clec-262, clec-263, clec-27, clec-29,
clec-31, clec-32, clec-33, clec-35, clec-39, clec-40, clec-41, clec-43, clec-45, clec-46, clec-47, clec-49, clec-5, clec-50, clec-52, clec-53, clec-54, clec-56, clec-65, clec-68, clec-69, clec-7, clec-70, clec-71, clec-72,
clec-77, clec-82, clec-84, clec-85, clec-86, clec-87, clec-88, clec-95, clec-97, clh-3, clik-3, clip-1, clk-1, clk-2, clp-2, clp-6, clp-9, clpf-1, clpr-3, clpr-4, cls-1, cls-2, clu-1, cmt-1, cmtr-1,
cnc-10, cnc-2, cnc-4, cnc-6, cnc-8, cnnm-1, cnnm-2, cnnm-3, cnnm-4, cnp-2, cnt-1, cnt-2, cnx-1, coa-5, coa-6, cog-1, cogc-1, cogc-2, cogc-3, coh-1, col-103, col-106, col-108, col-109, col-111,
col-114, col-116, col-119, col-122, col-124, col-125, col-13, col-131, col-132, col-137, col-138, col-139, col-14, col-140, col-141, col-142, col-143, col-144, col-145, col-146, col-147, col-149, col-150, col-151, col-153,
col-154, col-155, col-158, col-160, col-163, col-164, col-166, col-167, col-168, col-169, col-170, col-171, col-172, col-173, col-176, col-181, col-183, col-36, col-38, col-40, col-43, col-46, col-47, col-48, col-50,
col-56, col-58, col-60, col-62, col-63, col-71, col-75, col-77, col-8, col-80, col-87, col-88, col-91, col-93, col-99, comt-1, comt-2, comt-5, copb-1, coq-4, coq-6, cor-1, cox-10, cox-15, cox-18,
cox-6A, cox-6B, cpar-1, cpb-1, cpb-2, cpd-1, cpf-1, cpg-1, cpg-18, cpg-19, cpg-22, cpg-23, cpg-24, cpg-4, cpg-8, cpg-9, cpi-1, cpi-2, cpin-1, cpn-1, cpn-2, cpn-4, cpna-1, cpna-4, cpna-5,
cpr-3, cpr-5, cpr-8, cpsf-1, cpt-4, cpz-1, cpz-2, cra-1, crb-3, crh-1, cri-1, cri-3, crim-1, crmb-1, crn-3, crn-5, crn-6, crn-7, cror-1, crt-1, csb-1, csn-3, csn-4, csn-5, csnk-1,
cst-2, ctbp-1, ctdh-1, cTel3X.1, ctf-18, ctg-1, ctg-2, ctl-1, ctl-2, ctnb-1, ctps-1, cts-1, ctsa-3.2, cup-14, cup-4, cus-2, cut-1, cut-2, cut-4, cut-6, cutc-1, cutl-10, cutl-16, cutl-17, cutl-18,
cutl-24, cutl-28, cutl-5, cwn-1, cya-1, cyb-2.1, cyc-1, cyc-2.1, cye-1, cyh-1, cyk-4, cyk-7, cylc-1, cylc-2, cyn-10, cyn-11, cyn-12, cyn-15, cyn-16, cyn-17, cyn-6, cyn-7, cyn-9, cyp-13A10, cyp-13A11,
cyp-13A2, cyp-13A4, cyp-13A7, cyp-13B2, cyp-14A2, cyp-14A3, cyp-14A5, cyp-23A1, cyp-25A3, cyp-25A4, cyp-25A5, cyp-29A2, cyp-29A3, cyp-29A4, cyp-31A3, cyp-31A5, cyp-32B1, cyp-33C1, cyp-33C11, cyp-33C12, cyp-33C2, cyp-33C4, cyp-33C7, cyp-33D1, cyp-33E2,
cyp-33E3, cyp-34A1, cyp-34A10, cyp-34A2, cyp-34A5, cyp-34A7, cyp-34A8, cyp-35B2, cyp-35C1, cyp-36A1, cysl-4, cytb-5.2, cyy-1, czw-1, D1005.2, D1005.4, D1005.6, D1007.15, D1007.3, D1007.8, D1022.2, D1022.4, D1025.10, D1025.11, D1044.1,
D1044.5, D1046.4, D1053.4, D1054.10, D1054.3, D1065.3, D1079.1, D1081.4, D1081.6, D1086.1, D1086.11, D1086.18, D1086.2, D1086.3, D1086.5, D1086.7, D2005.1, D2005.3, D2007.3, D2021.4, D2023.3, D2030.2, D2030.7, D2030.8, D2045.5,
D2062.4, D2062.5, D2063.1, D2092.4, D2096.13, daam-1, dac-1, dach-1, daf-11, daf-16, daf-19, daf-2, daf-22, daf-25, daf-36, daf-4, daf-5, daf-6, daf-7, daf-8, dagl-2, damt-1, dao-3, dao-4, dao-5,
dapk-1, dars-1, dars-2, daz-1, dbd-10, dbd-11, dbd-16, dbd-17, dbd-19, dbd-2, dbd-20, dbd-3, dbd-5, dbl-1, dcaf-13, dcap-1, dcap-2, dcar-1, dcr-1, dct-1, dct-10, dct-11, dct-17, dct-18, dct-7,
dct-8, dct-9, ddb-1, ddl-2, ddn-1, ddr-2, ddx-19, ddx-27, ddx-35, ddx-46, deb-1, decr-1.1, decr-1.3, deg-3, degt-1, del-5, del-6, delm-2, dep-1, deps-1, dgk-1, dgk-5, dgn-2, DH11.5, dhc-3,
dhcr-24, dhfr-1, dhgd-1, dhhc-10, dhhc-12, dhhc-14, dhhc-4, dhhc-7, dhhc-8, dhp-1, dhp-2, dhps-1, dhs-12, dhs-13, dhs-14, dhs-17, dhs-20, dhs-23, dhs-24, dhs-25, dhs-26, dhs-27, dhs-28, dhs-3, dhs-4,
dhs-5, dhs-6, dhs-9, did-2, die-1, dig-1, dim-1, dis-3, djr-1.1, dkc-1, dkf-2, dlc-3, dlc-4, dlk-1, dlst-1, dmd-10, dmd-8, dmsr-10, dmsr-12, dmsr-15, dmsr-4, dmsr-6, dmsr-8, dna-2, dnbp-1,
dnc-2, dnj-11, dnj-15, dnj-18, dnj-19, dnj-22, dnj-23, dnj-24, dnj-27, dnj-3, dnj-4, dnj-5, dnj-7, dnj-9, dnsn-1, dock-11, dod-17, dod-20, dod-21, dod-22, dod-24, dod-6, dolk-1, dop-3, dop-4,
dos-1, dos-2, dot-1.1, dot-1.5, dpf-1, dpff-1, dph-1, dph-3, dph-5, dpr-1, dpsm-1, dpy-1, dpy-10, dpy-14, dpy-19, dpy-22, dpyd-1, drap-1, drd-1, drl-1, drr-1, dsb-1, dsb-3, dsc-4, dscc-1,
dsh-2, dsl-3, dsl-5, dsl-6, dss-1, duo-2, duox-2, dur-1, dus-2, duxl-1, dyf-17, dyf-2, dyf-5, dyf-6, dyf-7, dylt-2, dylt-3, dyrb-1, dys-1, E01A2.8, E01B7.2, E01G4.3, E02A10.3, E02C12.10, E02C12.12,
E02D9.1, E02H1.6, E02H4.2, E02H4.6, E02H9.2, E03G2.1, E03H12.5, E03H4.3, E03H4.4, E03H4.8, E04D5.4, E04F6.6, eak-3, eak-4, eak-6, ears-1, eas-1, eat-16, eat-18, eat-20, eat-3, eat-5, eat-6, ebp-2, ebp-3,
ech-2, ech-3, ech-4, ech-6, ech-8, ech-9, ecps-2, edc-3, edc-4, eea-1, EEED8.14, EEED8.2, EEED8.4, eef-1B.1, eef-1B.2, eef-2, eelo-2, efa-6, efr-3, EGAP1.1, EGAP2.2, EGAP9.3, egas-3, egg-3, egg-4,
egg-6, egl-18, egl-2, egl-20, egl-21, egl-23, egl-3, egl-30, egl-43, egl-44, egl-46, egl-47, egl-6, egl-9, ego-1, ego-2, egrh-1, egrh-3, eif-1.A, eif-2Balpha, eif-3.B, eif-3.G, eif-3.I, eif-3.K, ekl-7,
elac-2, elf-1, elk-2, elks-1, ell-1, elli-1, elo-3, elp-1, elpc-1, elt-1, elt-7, emb-9, emc-5, eme-1, emre-1, endu-1, eng-1, enpl-1, enri-1, ensa-1, ent-1, ent-2, ent-4, ent-6, ent-7,
enu-3.1, enu-3.2, enu-3.3, enu-3.4, enu-3.5, eor-1, eor-2, epac-1, epc-1, epg-4, epg-6, epg-7, epg-8, epg-9, ephx-1, epic-3, epn-1, eppl-1, erd-2.2, erfa-3, erg-28, ergi-2, ergi-3, erh-1, eri-12,
eri-3, eri-5, eri-6, eri-7, eri-9, erp-44.1, ess-2, etc-1, etfm-1, ets-10, ets-5, ets-6, ets-8, eva-1, evl-20, exc-12, exc-13, exc-14, exc-15, exh-1, exo-1, exoc-8, exos-8, exos-9, exp-1,
eya-1, E_BE45912.2, F01D4.5, F01D5.1, F01D5.10, F01D5.2, F01E11.17, F01E11.3, F01F1.14, F01F1.15, F01F1.3, F01G10.10, F01G10.5, F01G10.6, F01G10.9, F01G12.1, F01G12.6, F02C12.1, F02C12.3, F02C9.1, F02C9.2, F02D10.3, F02D10.6, F02D8.4, F02E11.3,
F02E8.4, F02E9.1, F02H6.3, F02H6.4, F02H6.6, F07A11.5, F07B10.4, F07B7.1, F07B7.13, F07B7.8, F07C3.3, F07C6.3, F07C6.4, F07D3.3, F07E5.4, F07E5.7, F07E5.8, F07E5.9, F07F6.1, F07F6.2, F07F6.7, F07F6.8, F07G11.7, F07G6.10, F07G6.3,
F07G6.5, F07H5.10, F07H5.13, F07H5.7, F08A8.5, F08D12.12, F08D12.2, F08D12.7, F08F1.3, F08F3.1, F08F3.6, F08F8.10, F08F8.9, F08G12.11, F08G2.4, F08G2.5, F08G2.8, F09B12.5, F09B9.4, F09C11.1, F09C12.2, F09C6.11, F09C6.12, F09C6.13, F09C6.14,
F09C6.16, F09C8.1, F09E10.5, F09E5.11, F09E5.7, F09E5.8, F09F7.5, F09F7.6, F09F9.3, F09G2.1, F09G2.2, F09G8.7, F10A3.11, F10A3.17, F10A3.4, F10B5.2, F10C1.1, F10C1.9, F10C2.5, F10C2.7, F10D11.4, F10D11.6, F10D2.12, F10D2.8, F10E7.11,
F10E7.3, F10E7.5, F10E9.10, F10E9.11, F10E9.12, F10E9.5, F10G2.1, F10G2.2, F10G2.4, F10G8.1, F11A1.2, F11A5.16, F11A5.17, F11A5.9, F11C1.1, F11C1.4, F11C1.7, F11C7.6, F11D11.3, F11D5.7, F11E6.11, F11F1.1, F11F1.8, F11G11.14, F11G11.5,
F12A10.8, F12D9.2, F12E12.2, F12F6.17, F12F6.8, F13A2.3, F13A2.4, F13A2.5, F13A2.6, F13A2.9, F13A7.1, F13A7.11, F13A7.14, F13B12.3, F13B12.7, F13B6.2, F13C5.1, F13C5.5, F13D12.3, F13D2.1, F13E9.11, F13E9.16, F13G3.12, F13G3.6, F13G3.7,
F13H10.3, F13H10.5, F13H10.9, F13H8.12, F13H8.6, F14B8.6, F14D2.14, F14D2.19, F14D2.7, F14D7.14, F14D7.6, F14D7.8, F14D7.9, F14E5.8, F14F3.4, F14F7.4, F14F7.5, F14F8.14, F14F8.9, F14F9.2, F14F9.3, F14F9.4, F14H12.17, F14H12.7, F14H3.4,
F14H3.6, F14H8.8, F15A8.1, F15B9.11, F15B9.6, F15B9.8, F15D3.4, F15D3.5, F15D3.9, F15E6.3, F15E6.4, F15E6.5, F15G9.1, F15H10.12, F15H10.8, F16B12.4, F16B3.2, F16B4.2, F16B4.5, F16B4.7, F16F9.3, F16G10.1, F16G10.11, F16G10.14, F16G10.15,
F16G10.5, F16G10.6, F16G10.8, F16G10.9, F16H6.7, F17A9.4, F17A9.5, F17B5.10, F17B5.8, F17C11.1, F17C11.13, F17C11.4, F17C11.6, F17E5.2, F17E9.3, F17E9.4, F17H10.2, F18A11.2, F18E3.11, F18E3.12, F18E3.13, F18H3.1, F18H3.4, F19B10.10, F19B10.11,
F19B10.13, F19B10.3, F19B10.6, F19B2.6, F19B2.7, F19B6.1, F19B6.3, F19C6.3, F19C6.5, F19C7.2, F19C7.6, F19C7.8, F19F10.1, F19G12.10, F19G12.2, F19G12.3, F19G12.4, F19G12.8, F19G12.9, F19H6.5, F19H6.6, F20B10.3, F20B6.6, F20C5.7, F20D12.7,
F20D6.1, F20D6.10, F20D6.2, F20D6.5, F20D6.6, F20E11.17, F20E11.18, F20E11.5, F20G2.5, F20G2.6, F20G4.2, F20H11.1, F21A3.11, F21C10.1, F21C10.11, F21C10.3, F21C10.7, F21C10.9, F21C3.6, F21C3.7, F21D12.2, F21D5.5, F21D5.7, F21D5.9, F21D9.11,
F21D9.2, F21E9.2, F21F3.2, F21F3.4, F21G4.1, F21G4.3, F21G4.5, F21H7.5, F22B3.7, F22B5.6, F22B7.3, F22B7.9, F22B8.7, F22D3.4, F22D6.8, F22E12.1, F22E12.3, F22E5.12, F22E5.13, F22E5.6, F22E5.7, F22F1.3, F22F4.4, F22F7.2, F22F7.7,
F22G12.3, F22G12.4, F22G12.8, F23A7.1, F23B2.7, F23C8.1, F23C8.11, F23C8.12, F23C8.13, F23C8.3, F23C8.8, F23D12.10, F23D12.11, F23D12.2, F23D12.3, F23D12.7, F23D12.8, F23F1.10, F23F1.4, F23F12.13, F23G4.1, F23H11.2, F23H11.5, F23H12.7, F25B4.7,
F25B4.8, F25D1.5, F25E2.2, F25E5.2, F25E5.5, F25E5.8, F25G6.9, F25H5.2, F25H9.2, F25H9.7, F26A1.14, F26A1.3, F26A1.6, F26A1.8, F26A1.9, F26A10.2, F26A3.7, F26B1.1, F26B1.5, F26C11.1, F26C11.4, F26D10.13, F26D11.13, F26D2.10, F26D2.13,
F26D2.15, F26F12.3, F26F12.4, F26F12.5, F26F12.8, F26F2.1, F26F2.10, F26F2.11, F26F2.13, F26F2.4, F26F4.2, F26G5.1, F27B3.6, F27C1.1, F27C1.3, F27D4.4, F27D4.6, F27D9.3, F27D9.7, F27E5.5, F28A10.1, F28A10.10, F28A10.2, F28A10.5, F28B1.3,
F28B1.4, F28B1.5, F28B1.9, F28B12.1, F28B12.6, F28B3.10, F28B4.4, F28C10.1, F28C10.4, F28C6.10, F28C6.5, F28D9.4, F28E10.4, F28F5.6, F28F9.2, F28G4.2, F28G4.3, F28G4.4, F28H1.1, F28H1.4, F28H6.4, F28H6.7, F29A7.4, F29A7.8, F29B9.12,
F29B9.5, F29B9.7, F29C12.6, F29C4.4, F29C6.1, F29D10.1, F29F11.20, F29G9.1, F30A10.11, F30A10.9, F30F8.10, F31A3.5, F31B9.2, F31B9.3, F31C3.6, F31D4.2, F31D4.8, F31E3.2, F31E8.4, F31E8.5, F31E9.3, F31E9.6, F31F4.1, F31F4.11, F31F6.2,
F31F6.3, F31F7.1, F31F7.2, F31F7.3, F32A11.1, F32B4.2, F32B4.5, F32B5.1, F32B5.3, F32D1.7, F32D8.11, F32D8.13, F32D8.15, F32D8.3, F32D8.8, F32E10.5, F32E10.8, F32E10.9, F32G8.3, F32H2.10, F32H2.11, F32H2.12, F32H2.7, F32H5.3, F33C8.2,
F33D11.10, F33D11.6, F33D4.4, F33D4.6, F33E2.5, F33G12.3, F33G12.6, F33H12.1, F33H12.7, F34D10.4, F34D10.8, F34D6.1, F34H10.3, F34H10.4, F34H10.5, F35A5.2, F35A5.5, F35A5.8, F35B12.10, F35B12.9, F35C11.2, F35C11.3, F35C11.4, F35C11.5, F35C11.7,
F35C12.3, F35C8.8, F35D11.1, F35D2.2, F35E12.10, F35E2.1, F35E2.5, F35E2.8, F35E8.10, F35E8.13, F35F10.1, F35F10.10, F35F10.4, F35F10.6, F35F10.7, F35F11.2, F35G12.5, F35H12.1, F35H12.7, F35H8.12, F35H8.2, F36A2.7, F36A4.1, F36D1.10, F36D1.12,
F36D1.13, F36D1.14, F36D1.5, F36D1.8, F36D3.4, F36D4.4, F36D4.5, F36D4.7, F36F2.8, F36G3.3, F36G9.7, F36H1.3, F36H12.3, F36H12.9, F36H5.10, F36H5.12, F36H9.5, F36H9.8, F37A4.2, F37A8.1, F37A8.2, F37B4.10, F37C12.14, F37D6.4, F37F2.2,
F38A1.11, F38A1.9, F38A5.8, F38B2.6, F38B7.2, F38B7.3, F38C2.1, F38C2.7, F38E1.3, F38E11.9, F39E9.1, F39F10.4, F39G3.3, F39H12.1, F39H12.3, F40A3.2, F40A3.3, F40A3.4, F40A3.6, F40A3.7, F40E10.5, F40E12.2, F40E3.5, F40E3.7, F40F12.3,
F40F4.7, F40F8.1, F40F8.3, F40G12.2, F40G12.4, F40G12.6, F40G12.7, F40G12.9, F40G9.14, F40G9.17, F40G9.18, F40G9.19, F40G9.6, F40G9.7, F40H6.2, F41B4.1, F41B4.3, F41C3.7, F41C3.8, F41C6.2, F41D3.11, F41D3.6, F41D3.7, F41D3.8, F41E6.1,
F41E6.15, F41E6.5, F41E7.2, F41E7.6, F41F3.1, F41G3.10, F41G3.20, F41G4.4, F41G4.5, F41G4.7, F41G4.8, F41H10.3, F41H10.5, F41H10.9, F42A6.2, F42A6.6, F42A8.1, F42A9.6, F42C5.4, F42C5.9, F42E11.3, F42G10.1, F42G2.2, F42G4.6, F42H10.2,
F42H10.3, F43B10.1, F43C1.5, F43C1.7, F43C11.10, F43C11.2, F43C11.7, F43D2.6, F43G6.10, F43G6.16, F43G6.4, F43G6.7, F43H9.4, F44A2.3, F44A2.5, F44A2.7, F44A6.5, F44D12.16, F44D12.19, F44D12.2, F44D12.6, F44D12.8, F44E2.4, F44E2.7, F44E5.1,
F44E5.15, F44E7.3, F44E7.9, F44F1.6, F44F4.10, F44F4.3, F44G3.7, F44G4.6, F45C12.9, F45D3.1, F45D3.4, F45E1.2, F45E1.4, F45E10.2, F45E4.18, F45F2.10, F45F2.11, F45F2.9, F45G2.9, F45H10.2, F45H10.5, F46A8.3, F46A8.4, F46A8.7, F46A8.8,
F46A9.1, F46A9.2, F46B3.1, F46B3.14, F46B3.15, F46B3.8, F46B3.9, F46B6.10, F46B6.4, F46B6.5, F46C3.7, F46C5.10, F46C5.2, F46C5.4, F46C5.6, F46C8.3, F46E10.2, F46F11.1, F46F2.5, F46F3.3, F46F5.1, F46F5.11, F46F5.16, F46F5.4, F46F5.8,
F46G11.2, F46H5.3, F46H6.5, F47B10.4, F47B10.5, F47B10.6, F47B3.1, F47B3.5, F47B3.6, F47B7.3, F47B7.5, F47B8.10, F47B8.4, F47C12.1, F47C12.8, F47D12.3, F47D12.6, F47D12.7, F47E1.2, F47F6.4, F47G3.3, F47G3.4, F47G4.5, F48A11.2, F48B9.3,
F48C1.3, F48C1.5, F48C1.9, F48C5.2, F48E8.3, F48F5.6, F48G7.10, F48G7.13, F48G7.4, F48G7.7, F48G7.9, F49B2.6, F49C12.1, F49C12.15, F49C12.2, F49C12.4, F49C12.7, F49C12.9, F49C5.10, F49C5.12, F49C5.5, F49C5.7, F49C5.9, F49D11.11, F49D11.3,
F49D11.6, F49E10.4, F49E12.10, F49E12.12, F49E8.7, F49F1.14, F49F1.5, F49F1.8, F49H6.5, F49H6.8, F52A8.3, F52B10.3, F52B11.5, F52C6.12, F52C6.14, F52C6.2, F52C6.4, F52C9.5, F52D1.2, F52D10.2, F52D10.4, F52D10.6, F52E1.14, F52E1.3, F52E4.5
